# ATP-dependent topological DNA co-entrapment activity

Organism: Candidozyma auris
Source: Gene Ontology annotations
Aspect: molecular function
Evidence codes: IEA electronic annotation

A DNA binding activity in which a protein complex interacts with at least one DNA duplex to encircle the DNA molecules with a loose fitting ring.

Genes annotated directly (2):
- B9J08_004853: contributes to, IEA
- B9J08_005053: contributes to, IEA

Identifier: GO:0061776
Synonyms: ATP-dependent ring closure activity
Parent terms: is a double-stranded DNA binding
